# neuron remodeling

Organism: Danio rerio
Source: ZFIN single-gene phenotypes, by affected structure or process
Aspect: biological process

The developmentally regulated remodeling of neuronal projections such as pruning to eliminate the extra dendrites and axons projections set up in early stages of nervous system development.

Genes whose perturbation gives this phenotype (1):
- il1rapl1b (interleukin 1 receptor accessory protein like 1b): (disrupted) AB + MO1-il1rapl1b ZDB-PUB-080801-5

Identifier: GO:0016322
Synonyms: neuron remodelling; neuronal remodeling
Parent terms: is a neuron maturation
